Transcription factor: CENPT (centromere protein T)
Species: Homo sapiens
Database: ChEA3 tissue library, innate immunity
Content: genes co-expressed with the factor in samples of this tissue

Co-expressed genes (300):
DORIP1, MBIP, RP11-79P5.10, DEDD, BCKDHA, ANKRD18B, BRAP, CDIP1, C15orf61, PMF1-BGLAP, AGAP4, ANKRD18A, HSD17B1, GTPBP3, IMP3, RPUSD2, C20orf96, RP11-495P10.10, NOC2LP2, AIG1, RP4-800G7.2, ZNF566, RP1-261D10.1, GRAP, PPIL2,
XXCOS-LUCA11.5, DPCD, LSM4, PAX6, L3MBTL1, BFSP2, TMEM179, RP11-242D8.2, RP11-697E2.7, ANKRD18CP, HNRNPA3P11, WBP2NL, TCF3P1, ZNF195, ARHGAP24, FAM110C, THAP7, RTP1, CDC7, LETM1P2, RP11-411B6.6, MTATP6P27, SDR39U1, PTPRQ, RP11-390P2.2,
TMA16, CTC-448F2.6, RP11-404K5.2, PMM1, ZNF214, ING2, L3MBTL2, CILP, RP11-266L9.6, AP004289.1, DPRX, DEFB122, NHP2P1, CH17-13I23.1, CTD-2026G22.1, RSL24D1P11, TAS2R30, KRT35, KRTAP9-1, RP11-350E12.5, ELOBP4, MTCO1P17, FUNDC2P4, RP11-216M21.4, CTB-25J19.1,
AC006366.3, LDHAL6EP, MAS1LP1, RP11-1079K10.1, RP11-54I5.1, RBMY2AP, RBMY2CP, RBMY2DP, RP6-22P16.1, TCP11, FOXD4L4, RP11-536C10.20, GRXCR1, OR2K2, AC016561.1, ISCA1P2, NIPSNAP1, SAR1AP3, GRAMD4P7, CH507-210P18.3, CFL1P6, SPATA31D4, AC105342.1, RBMY2BP, RP11-440D17.6,
RPL7P56, RPS3AP34, RP11-403I13.4, SPATA31D1, COPS5P1, RP1-151B14.9, RPL12P42, PRKCSH, RPSAP14, TMPRSS11GP, OR7E111P, GOLGA8VP, SLC9B1P4, G6PC3, TRMT112, CHCHD2P9, DCDC2B, POLR2H, SMCO1, WASHC2FP, RP11-1109M24.13, FAM174C, SRP72P2, FRG2KP, SIGLECL1,
R3HDML, LRRC47, FREM3, PGAM1P7, ERG28, INTS15, PABPC4L, SCML2P2, CNTNAP3P5, DSG4, PGAM2, LSM2, SLC5A11, TLL1, STRA13, AMY2A, CEP43, KRTAP5-11, QSOX2, SNAPC5, LY6G6E, RP11-294C11.2, TATDN1, NT5M, RPSAP12,
HGH1, DNAJA1P5, KAT14, ATP12A, SCAP, TSLIG2, ALG1L6P, CNNM3, FGD3, PMS1, BSG, MED29, RP11-23J9.6, PET117, LRRC71, RP11-532L16.1, RP11-766F14.2, ABHD14A-ACY1, UBE2L5, HSPB9, LPCAT4, SMIM7, NBPF7P, RP11-694I15.7, ZNF713,
TPTE, COQ8B, TMEM143, XRCC3, PDHB, EPM2A, ZNF708, CCDC34, AGAP7P, INHCAP, PPOX, TLK2P1, HCG27, SCTR, AC000367.1, MEN1, TCP11L2, TRAPPC5, NUDT8, ZNF572, FKBP7, GLYCTK, HIGD1B, LTO1, NOC2LP1,
RPS26P28, CALCB, AC093162.5, SUGT1P3, BOLA2B, STAG3L1, CARHSP1, ALG1, TMEM80, SHBG, ANGPTL3, HCG9P5, RNF17, RRAS, ALKBH2, RP11-266I3.1, SDCBPP1, NEMP2, PPP1R26P1, PPIB, MOK, DCTPP1, RCE1, SMUG1, TMPRSS15,
INPP5E, PIP4P2, IMMP2L, NTNG1, FLRT1, AC104532.2, PDCD2L, GOLGA6L7, DXO, CDK10, HAUS5, DNAJC19P5, MYG1, SAPCD1, FRG1EP, CPSF6, TSPAN12, EIF1AY, C1orf141, ASB11, CWC15, TTC9B, CWF19L2, RP11-1021N1.1, ZNF343,
POLE4, RPL21P134, PFDN2, AC027612.6, HINT2, UBTFL8, ABCC6P1, GRK7, SEPTIN7P1, OCEL1, NOP16, HDHD3, ANKRD39, SPIN2B, RAB11B, CEP68, FN3K, NRSN2, ERCC3, XXBAC-BPG181M17.5, VILL, BACH2, PDE6C, FAM30B, SOWAHA,
RPL7P15, RP11-526D8.7, RP11-163E9.1, SRD5A3, SLC39A5, SYNE2, C11orf58, DHPS, TMCO6, TAF6, UBXN8, RP4-814D15.2, MRPS5, MRPL9, FDX2, SWSAP1, IL9RP3, RP11-467J12.2, DEMA1, FBN3, ZNF43, ZBTB20, WWC3, UQCR10, CDA
